Organism: Mus musculus
Source: Gene Ontology annotations
Aspect: biological process
Evidence codes: IBA biological aspect of ancestor; IDA direct assay; IEA electronic annotation; IEP expression pattern; IMP mutant phenotype; ISO sequence orthology

Genes annotated directly (8):
- Doc2a (double C2, alpha): involved in, IDA (occurs in cerebellum) PMID:20150444; IDA (occurs in hippocampal formation) PMID:20150444; IMP (occurs in cerebellum) PMID:20150444; IMP (occurs in hippocampal formation) PMID:20150444; 3 more
- Doc2b (double C2, beta): involved in, IDA (occurs in cerebellum) PMID:20150444; IDA (occurs in hippocampal formation) PMID:20150444; IMP (occurs in cerebellum) PMID:20150444; IMP (occurs in hippocampal formation) PMID:20150444; 2 more
- Stxbp1 (syntaxin binding protein 1): involved in, ISO
- Syt1 (synaptotagmin I): involved in, IDA (occurs in glutamatergic synapse; occurs in hippocampal formation) PMID:7954835; IEP (occurs in glutamatergic synapse; occurs in hippocampal formation) PMID:7954835; IMP (occurs in glutamatergic synapse; occurs in hippocampal formation) PMID:7954835; IBA; 2 more
- Syt2 (synaptotagmin II): involved in, IDA PMID:17192432; IDA (occurs in diencephalon) PMID:17192432; IDA (occurs in cerebellum) PMID:17192432; IDA (occurs in striatum) PMID:17192432; 10 more
- Syt7 (synaptotagmin VII): involved in, IDA (occurs in glutamatergic synapse; occurs in hippocampal formation) PMID:24267651; IDA (occurs in GABA-ergic synapse; occurs in hippocampal formation) PMID:24267651; IDA (occurs in retina) PMID:24267651; IMP (occurs in glutamatergic synapse; occurs in hippocampal formation) PMID:24267651; 3 more
- Syt9 (synaptotagmin IX): involved in, IDA (occurs in hippocampal mossy fiber to CA3 synapse) PMID:17521570; IDA (occurs in diencephalon) PMID:17521570; IDA (occurs in olfactory bulb) PMID:17521570; IDA (occurs in striatum) PMID:17521570; 4 more
- Vamp2 (vesicle-associated membrane protein 2): involved in, ISO

Genes annotated directly: involved in, IBA (8):
- Syt11 (synaptotagmin XI)
- Rph3a (rabphilin 3A)
- Syt4 (synaptotagmin IV)
- Syt8 (synaptotagmin VIII)
- Doc2g (double C2, gamma)
- Syt13 (synaptotagmin XIII)
- Rph3al (rabphilin 3A-like (without C2 domains))
- Syt5 (synaptotagmin V)

GO term: calcium-dependent activation of synaptic vesicle fusion
The regulatory process by which increased cytosolic calcium levels lead to the the fusion of synaptic vesicles with the presynaptic active zone membrane by bringing primed synaptic vesicle membrane into contact with membrane presynaptic active zone membrane.
Identifier: GO:0099502
Parent terms: is a positive regulation of synaptic vesicle fusion to presynaptic active zone membrane; part of synaptic vesicle exocytosis
